GO term: Atg12-Atg5-Atg16 complex
Species: Macaca mulatta
Database: Gene Ontology annotations
Description: A protein complex required for the expansion of the autophagosomal membrane. In budding yeast, this complex consists of Atg12p, Atg5p and Atg16p.
Identifier: GO:0034274
Parent terms: is a transferase complex; part of cytoplasm
Aspect: cellular component
Evidence codes: IBA biological aspect of ancestor; IEA electronic annotation

Genes annotated directly (6):
- ATG3 (autophagy related 3): part of, IEA
- ATG5 (autophagy related 5): part of, IBA; IEA
- WDFY3 (WD repeat and FYVE domain containing 3): colocalizes with, IEA
- ATG12 (autophagy related 12): part of, IBA; IEA
- ATG16L2 (autophagy related 16 like 2): part of, IEA
- ATG16L1 (autophagy related 16 like 1): part of, IEA; IBA
